CEP-33779
Homo sapiens, Probes & Drugs

Targets (6):
- ABCB1 (ATP binding cassette subfamily B member 1): cellular pActivity 6.7
- CYP3A4 (cytochrome P450 family 3 subfamily A member 4): biochemical pActivity 4.96
- JAK1 (Janus kinase 1): biochemical pActivity 7.5
- JAK2 (Janus kinase 2): inhibitor; biochemical pActivity 8.74; cellular pActivity 7.21
- JAK3 (Janus kinase 3): inhibitor; biochemical pActivity 6.82
- PTK2 (protein tyrosine kinase 2): biochemical pActivity 5.98
